# negative regulation of myelination

Organism: Xenopus tropicalis
Source: Gene Ontology annotations
Aspect: biological process
Evidence codes: IBA biological aspect of ancestor

Any process that stops, prevents, or reduces the frequency, rate or extent of the formation of a myelin sheath around nerve axons.

Genes annotated directly (1):
- tnfrsf21 (tumor necrosis factor receptor superfamily member 21): involved in, IBA

Identifier: GO:0031642
Synonyms: down regulation of myelination; down-regulation of myelination; downregulation of myelination
Parent terms: is a regulation of myelination; is a negative regulation of nervous system process; is a negative regulation of cellular process
Regulates: negatively regulates myelination
